GO term: meiotic DNA double-strand break processing
Species: Rattus norvegicus
Database: Gene Ontology annotations
Description: The cell cycle process in which the 5' to 3' exonucleolytic resection of the DNA at the site of the break to form a 3' single-strand DNA overhang occurs. This takes place during meiosis.
Identifier: GO:0000706
Parent terms: is a DNA double-strand break processing; is a meiotic cell cycle process
Child terms with annotated genes: meiotic DNA double-strand break processing involved in reciprocal meiotic recombination (2)
Aspect: biological process
Evidence codes: IBA biological aspect of ancestor

Genes annotated directly (1):
- Spo11 (SPO11 initiator of meiotic double strand breaks): involved in, IBA

Further genes annotated to more specific terms (2):
Brip1, Six6os1
